# 1-phosphatidylinositol binding

Organism: Candida dubliniensis CD36
Source: Gene Ontology annotations
Aspect: molecular function
Evidence codes: IEA electronic annotation

Binding to a phosphatidylinositol, a glycophospholipid with its sn-glycerol 3-phosphate residue is esterified to the 1-hydroxyl group of 1D-myo-inositol.

Genes annotated directly (1):
- CD36_40640 (uncharacterized protein): enables, IEA

Identifier: GO:0005545
Parent terms: is a phospholipid binding
